FGR (FGR proto-oncogene, Src family tyrosine kinase)
Homo sapiens, PTMsigDB

Category: kinase substrate sites curated by PhosphoSitePlus

Substrates and sites (7):
- ALOX5 (arachidonate 5-lipoxygenase): Y446; Y54; Y43
- GLO1 (glyoxalase I): Y136
- IKBKG (inhibitor of nuclear factor kappa B kinase regulatory subunit gamma): Y374
- NFE2L2 (NFE2 like bZIP transcription factor 2): Y576
- PTK2 (protein tyrosine kinase 2): Y925; Y397; Y576
- RIPK2 (receptor interacting serine/threonine kinase 2): Y474
- TBK1 (TANK binding kinase 1): Y354; Y394
